BIOCARTA_MYOSIN_PATHWAY
Homo sapiens, MSigDB 2026.2.Hs, BioCarta pathways

PKC-catalyzed phosphorylation of inhibitory phosphoprotein of myosin phosphatase. The phosphorylation of myosin affects its role in smooth muscle contraction, platelet formation and possibly other processes. Phosphorylation by myosin light chain kinase (MLCK) increases myosin activity and dephosphorylation by myosin phosphatase decreases myosin activity. CPI, a factor that binds to and inhibits myosin phosphatase, is a target of phosphorylation by PKC and PKN. The inhibitory activity of CPI is regulated by its own phosphorylation state; when CPI is phosphorylated, its inhibitory activity is increased. The activation of signal transduction cascades such as GPCR pathways can lead to activation of PKC, phosphorylation of CPI, inhibition of myosin phosphatase, increased myosin phosphorylation and increased smooth muscle contraction or platelet release. The action of histamine in vasoconstriction, for example, may be mediated by activation of PKC through the histamine receptor, resulting in phosphorylation of CPI-17, increased inhibition of myosin phosphatase, and increased smooth muscle contraction.

Members (11):
PKN1, PLCB1, PPP1R12B, PRKCA, GNA12, GNA13, GNAQ, ARHGAP5, ARHGEF1, ROCK1, PRKCB
